GO term: methionine synthase activity
Species: Bos taurus
Database: Gene Ontology annotations
Description: Catalysis of the reaction: (6S)-5-methyl-5,6,7,8-tetrahydrofolate + L-homocysteine = (6S)-5,6,7,8-tetrahydrofolate + L-methionine.
Identifier: GO:0008705
Synonyms: 5-methyltetrahydrofolate-homocysteine S-methyltransferase activity; cobalamin-dependent methionine synthase activity
Parent terms: is a S-methyltransferase activity
Aspect: molecular function
Evidence codes: IBA biological aspect of ancestor; IEA electronic annotation; ISS sequence or structural similarity

Genes annotated directly (1):
- MTR (5-methyltetrahydrofolate-homocysteine methyltransferase): enables, IEA; ISS; IBA
